GO term: cellular response to nerve growth factor stimulus
Species: Canis lupus familiaris
Database: Gene Ontology annotations
Description: A process that results in a change in state or activity of a cell (in terms of movement, secretion, enzyme production, gene expression, etc.) as a result of a nerve growth factor stimulus.
Identifier: GO:1990090
Synonyms: cellular response to NGF
Parent terms: is a cellular response to growth factor stimulus; is a response to nerve growth factor
Child terms with annotated genes: nerve growth factor signaling pathway (8); cellular response to brain-derived neurotrophic factor stimulus (3)
Aspect: biological process
Evidence codes: IBA biological aspect of ancestor; IEA electronic annotation; ISS sequence or structural similarity

Genes annotated directly (5):
- NTRK1 (neurotrophic receptor tyrosine kinase 1): involved in, IBA; IEA
- NTRK2 (neurotrophic receptor tyrosine kinase 2): involved in, IEA
- NTRK3 (neurotrophic receptor tyrosine kinase 3): involved in, IBA; IEA
- RAPGEF2 (Rap guanine nucleotide exchange factor 2): involved in, ISS
- STMN2 (stathmin 2): involved in, IEA

Further genes annotated to more specific terms (8):
BDNF, KIDINS220, NTF4, NTF3, SHOC2, NGF, SH3GL2, WASF1
